spliceosomal snRNP assembly
Canis lupus familiaris, Gene Ontology annotations

The aggregation, arrangement and bonding together of one or more snRNA and multiple protein components to form a ribonucleoprotein complex that is involved in formation of the spliceosome.

Identifier: GO:0000387
Parent terms: is a protein-RNA complex assembly; part of mRNA splicing, via spliceosome
Child terms with annotated genes: spliceosomal tri-snRNP complex assembly (84)
Aspect: biological process
Evidence codes: IBA biological aspect of ancestor; IEA electronic annotation; ISS sequence or structural similarity

Genes annotated directly (3):
- SMN (survival motor neuron): involved in, ISS; IBA
- CLNS1A (chloride nucleotide-sensitive channel 1A): involved in, IEA; IBA; ISS
- SNRPD2 (small nuclear ribonucleoprotein D2 polypeptide): involved in, IBA

Genes annotated directly: involved in, IEA; IBA (4):
GEMIN4, A0A8I3S9X7, A0A8I3PBG7, GEMIN2

Genes annotated directly: involved in, IBA; IEA (11):
A0A8I3MN89, A0A8I3P279, A0A8I3PBR0, A0A8I3Q9G0, COIL, DDX20, GEMIN5, GEMIN6, GEMIN7, SNRPE, STRAP

Genes annotated directly: involved in, IEA (10):
LOC111098242, PRMT5, PRMT7, SART3, SNRPB, SNRPC, SNRPD1, SNRPD3, SNRPG, TSSC4

Further genes annotated to more specific terms (82):
LOC119872764, LOC119869640, PRPF31, Canis lupus familiaris (dog) U4 spliceosomal RNA (ENSCAFG00030010470.1, ENSCAFG00040020387.1, ENSCAFG00845015596.1), LOC119866471, LOC119868684, LOC119864049, LOC119864807, Canis lupus familiaris (dog) U4 spliceosomal RNA (ENSCAFG00030010736.1, ENSCAFG00845020531.1), Canis lupus familiaris (dog) U4 spliceosomal RNA (ENSCAFG00845013338.1), LOC119867754, LOC119867677, USP4, LOC119869450, LOC119871695, LOC119869661, LOC119872759, LOC119871734, Canis lupus familiaris (dog) U4 spliceosomal RNA (ENSCAFG00030015098.1, ENSCAFG00030015110.1, ENSCAFG00040009057.1, ENSCAFG00845006766.1), Canis lupus familiaris (dog) U4 spliceosomal RNA (ENSCAFG00030017028.1, ENSCAFG00845001016.1), LOC119870588, Canis lupus familiaris (dog) U4 spliceosomal RNA (ENSCAFG00040006428.1, ENSCAFG00845001091.1), Canis lupus familiaris (dog) U4 spliceosomal RNA (ENSCAFG00040007190.1, ENSCAFG00845010912.1), Canis lupus familiaris (dog) U4 spliceosomal RNA (ENSCAFG00845010241.1), PRPF8,
LOC119872439, LOC119865469, AAR2, LOC119867675, PRPF3, LOC119868623, LOC119864074, LOC119866782, LOC119866009, LOC119868701, LOC119870591, LOC119873806, LOC119873454, LOC119872083, Canis lupus familiaris (dog) U4 spliceosomal RNA (ENSCAFG00040024160.1, ENSCAFG00845020794.1), LOC119869642, LOC119874365, LOC119872045, LOC119866954, Canis lupus familiaris (dog) U4 spliceosomal RNA (ENSCAFG00030015545.1, ENSCAFG00845021102.1), LOC119881738, Canis lupus familiaris (dog) U4 spliceosomal RNA (ENSCAFG00845018348.1), LOC119869445, LOC119865492, LOC119866955,
LOC119868697, LOC119869948, LOC119868695, LOC119864841, Canis lupus familiaris (dog) U4 spliceosomal RNA (ENSCAFG00845028186.1), LOC119869449, PRPF6, LOC119871384, LOC119869947, LOC119865476, LOC119866784, Canis lupus familiaris (dog) U4 spliceosomal RNA (ENSCAFG00030024910.1, ENSCAFG00040002305.1, ENSCAFG00845028032.1), LOC119873535, LOC119866952, LOC119867240, Canis lupus familiaris (dog) U4 spliceosomal RNA (ENSCAFG00030023841.1, ENSCAFG00845020220.1), LOC119871735, LOC119873522, LOC119867241, LOC119865261, LOC119873150, LOC119865472, CD2BP2, LOC119868696, LOC119873529,
LOC119867666, LOC119874103, Canis lupus familiaris (dog) U4 spliceosomal RNA (ENSCAFG00040024354.1, ENSCAFG00845030732.1), LOC119868680, LOC119869641, LOC119866469, LOC119871727
